Organism: Homo sapiens
Source: DGIdb

Targets (13):
- CHRNA3 (cholinergic receptor nicotinic alpha 3 subunit): PharmGKB
- CYP3A4 (cytochrome P450 family 3 subfamily A member 4): PharmGKB
- DRD1 (dopamine receptor D1): TEND
- DRD3 (dopamine receptor D3): TEND, TdgClinicalTrial
- GABRA2 (gamma-aminobutyric acid type A receptor subunit alpha2): PharmGKB
- OPRK1 (opioid receptor kappa 1): TEND, TdgClinicalTrial
- SCN10A (sodium voltage-gated channel alpha subunit 10): TEND, TdgClinicalTrial
- SCN11A (sodium voltage-gated channel alpha subunit 11): TEND, TdgClinicalTrial
- SCN5A (sodium voltage-gated channel alpha subunit 5): PharmGKB, TEND, TdgClinicalTrial
- SLC6A1 (solute carrier family 6 member 1): TEND
- SLC6A2 (solute carrier family 6 member 2): TEND, TTD, TdgClinicalTrial
- SLC6A3 (solute carrier family 6 member 3): PharmGKB, TEND, TTD, TdgClinicalTrial
- SLC6A4 (solute carrier family 6 member 4): TEND, TTD, TdgClinicalTrial

Compound: COCAINE
